SALL2 (spalt like transcription factor 2)
Homo sapiens, ChEA3 tissue library, pancreas

Content: genes co-expressed with the factor in samples of this tissue

Co-expressed genes (299):
MAGEL2, EFNB3, CTNND2, BCL9, NEO1, ATXN7L3B, TCAF1, WASF3, ROBO1, GTF2IP4, ELAPOR2, ALPK3, GYG2, CXXC4, TENM3, UNC119B, APPL2, BMF, BACE1, SIM1, MSI1, TBL1X, NLGN4X, FNBP1L, CAMK2D,
RBFOX2, MAGED1, PCDHB5, SPIN1, INPP5F, LHFPL1, ARNT2, KDM6A, COBL, DSP, AMOT, FAM8A1, MYH10, PCDHGB4, PCDHA6, ZFTA, LRCH2, SOX11, TP53INP1, DACH1, PTPRD, PCDHA10, PDZRN3, PCYOX1, CASK,
KIAA0232, USP22, ITM2C, SCAMP5, SHROOM2, GREB1, MARCKS, RYBP, G3BP2, DPP10, PDX1, ZNF853, SEZ6L, PRKAB2, STX3, RTL6, SORT1, SALL1, PURG, MCC, RAD23B, RP11-359E7.3, PDIA3, HCN4, PNMA8A,
JPH3, PUM1, TNKS, LRP6, ZNF664, ZNF516, PCDHB15, ANGEL1, BNIP3P9, SSBP3, PBX1, PROX1, FAM171A2, CMTM4, KCTD16, SINHCAF, KIAA1958, DPP6, PHF2, MAML3, C20orf202, PCDHA8, SMAD5, FOXA2, NREP,
PXDN, KDM5B, PCDHB2, PLCL1, CDH10, SEMA6A, WASL, GRIK5, BRSK1, RNF157, ZNF697, KIF5C, GSK3B, SLITRK2, AC104131.1, ANGPT2, XKR7, IGLON5, DLL1, SMIM10L2A, PCDHA2, MAP6, PRRC1, CERS4, ACVR1B,
MAGEE1, TSPYL4, ZNF711, FGF14, IREB2, FIGNL2, ARPP19, RGL1, DCX, KIF3C, RP11-382A20.3, FREM2, EXTL3, TBC1D9, SMAD4, IGDCC3, KLHL9, CASTOR3P, RFX3, MORF4L1, OR13E1P, RCOR2, CSDE1, GCNT1, TRPC4,
KIT, GLB1, CRMP1, PLPPR1, ZIK1, VAT1, TNKS2, PGRMC2, FBN3, WLS, ELMOD2, RBM15B, NCAM1, SERPINA11, BTBD3, CTNNB1, CD164, SLC7A3, LAPTM4A, IST1, DCAF12L2, SPMIP5, TSPYL3, KCTD8, ZBTB39,
CDO1, PCDHGA11, PABPC4L, LRIG3, COL4A6, SBK1, SYT11, ARMH4, RTN4RL1, ACVR2B, COL4A5, SCARB2, PTPRT, PAFAH1B1, AGPAT4, ACSS3, RARB, PTPN13, MAGED4B, PRCP, MPRIPP1, ZSCAN2, INSM1, SMARCA1, RCAN3,
NPY1R, MEX3A, HACD3, DYRK2, RHOU, FOXJ3, NDFIP1, GABRA5, SNX30, LRRC42, TUBB2B, GNS, CERS6, MYEF2, ISX, IGSF1, TDRP, DHX40, USP9X, TMEM64, KLHL7, HEPH, TMEM63C, DENND11, CRACD,
NIPSNAP1, ANKRD6, FAM184A, YPEL2, TUBA1A, TMEM263, KCNT2, GABRB3, PLD3, LRRN1, CDC50A, ELOVL4, CRABP1, ADGRL2, CTPS2, SYT7, GPC6, GPR107, FBXO21, CAPN7, GRSF1, AFF4, GUCY1A2, C5, NACAD,
PPM1L, TMEFF1, PCDHGB7, SP8, FOXA1, GNAO1, KIDINS220, LAMA1, CERT1, PRICKLE2, CDH1, CDS2, RCBTB1, FRS2, ZNF204P, ENTPD4, DPY19L3, TMEM164, CHST9, CSRNP2, CERK, ZNF518B, DIP2C, GPC2, KARS1P2,
LIG4, CD200, CNKSR2, APP, ARHGAP44, ARID3A, TRIM24, HS6ST2, CADM4, EDA, VANGL2, GDF11, GTF2IP1, CREB3L2, SRSF12, IGF2BP1, CASTOR2, HSP90B1, NPY5R, XPR1, PTCH1, NUDT4, CNOT7, MEGF9
